Organism: Homo sapiens
Source: Harmonizome dataset Pathway Commons Protein-Protein Interactions
Set type: interacting protein
Association: protein-protein associations from low-throughput or high-throughput protein-protein interaction data
Measurement: association by data aggregation

Genes (2):
ALDH1B1, TERF2IP

Gene set: FABP2
fatty acid binding protein 2, intestinal. The intracellular fatty acid-binding proteins (FABPs) belong to a multigene family with nearly twenty identified members. FABPs are divided into at least three distinct types, namely the hepatic-, intestinal- and cardiac-type. They form 14-15 kDa proteins and are thought to participate in the uptake, intracellular metabolism and/or transport of long-chain fatty acids. They may also be responsible in the modulation of cell growth and proliferation. Intestinal fatty acid-binding protein 2 gene contains four exons and is an abundant cytosolic protein in small intestine epithelial cells. This gene has a polymorphism at codon 54 that identified an alanine-encoding allele and a threonine-encoding allele. Thr-54 protein is associated with increased fat oxidation and insulin resistance. [provided by RefSeq, Jul 2008] (NCBI Entrez Gene Database, 2169)
Link: http://www.ncbi.nlm.nih.gov/gene/2169
